regulation of hair follicle development
Homo sapiens, Gene Ontology annotations

Any process that modulates the frequency, rate or extent of hair follicle development.

Identifier: GO:0051797
Parent terms: is a regulation of hair cycle; is a regulation of multicellular organismal development
Regulates: regulates hair follicle development
Child terms with annotated genes: positive regulation of hair follicle development (10); negative regulation of hair follicle development (2)
Aspect: biological process
Evidence codes: IDA direct assay; IEA electronic annotation; ISS sequence or structural similarity

Genes annotated directly (2):
- HPSE (heparanase): involved in, IDA PMID:18557927
- PKP3 (plakophilin 3): involved in, ISS; IEA

Further genes annotated to more specific terms (11):
- CDH3 (cadherin 3)
- FERMT1 (FERM domain containing kindlin 1)
- FOXN1 (forkhead box N1)
- FST (follistatin)
- GAL (galanin and GMAP prepropeptide)
- KRT17 (keratin 17)
- NUMA1 (nuclear mitotic apparatus protein 1)
- TGFB2 (transforming growth factor beta 2)
- TNF (tumor necrosis factor)
- TRADD (TNFRSF1A associated via death domain)
- WNT5A (Wnt family member 5A)
